Cell type: Exhausted CD8+ T cell, Uterus, Cervical cancer
Species: Homo sapiens
Database: CellMarker 2.0
Cell Ontology: CL:0000625
Papers: Accumulation of dysfunctional tumor-infiltrating PD-1+ DCs links PD-1/PD-L1 blockade immunotherapeutic response in cervical cancer. Oncoimmunology 2022 (PMID 35154907)
Tissue: Uterus
Condition: Cervical cancer

Marker genes (3):
- HAVCR2 (hepatitis A virus cellular receptor 2): reported as Tim-3; experiment (PMID 35154907)
- EOMES (eomesodermin): experiment (PMID 35154907)
- PDCD1 (programmed cell death 1): reported as PD-1; experiment (PMID 35154907)
